Organism: Homo sapiens
Source: Enrichr library Rummagene signatures
Set type: gene sets mined from supplementary tables of open-access papers
Resource: https://rummagene.com/

Labelled down (720):
AAK1, ABCB10, ABCB9, ABHD17A, ABHD8, ABRAXAS1, ABT1, ACHE, ACOT1, ACOT2, ACOT4, ACOT7, ACOT8, ACVR2B, ADCY6, ADGRL1, ADPRH, AGFG2, AGPAT2, AIFM2, AKT1, ALDH4A1, ALG10, ALG10B, ANKRD1,
ANKRD11, ANO2, ANXA1, AP1S2, AP3S2, APOBEC3B, APOBEC3D, APOBEC3F, APOBEC3G, APOBEC3H, ARAP1, ARHGAP45, ARHGDIB, ARHGEF18, ARL2BP, ARL6IP6, ARMC7, ARPC4, ARPP19, ASCC2, ASF1B, ASL, ASPSCR1, ATG4D, ATP6V0E2,
AURKB, B3GAT3, BARD1, BBIP1, BCAR1, BCL2L1, BCL7B, BCL9L, BDNF, BGLAP, BIN1, BIRC3, BIRC5, BOLA3, BRCA2, BRI3BP, BTBD9, CACFD1, CALM3, CAPN15, CARD19, CASP2, CASZ1, CAV1, CAV2,
CCDC125, CCDC34, CCDC6, CCN1, CCN2, CCND1, CCNE1, CCNY, CD68, CD83, CDC42EP4, CDC45, CDC6, CDCA3, CDCA5, CDCA7, CDCP1, CDK2, CDK9, CDKN1A, CDKN2C, CDKN2D, CDT1, CEBPB, CENPH,
CENPK, CENPM, CENPO, CENPP, CENPU, CENPW, CEP55, CEP57L1, CEP72, CFDP1, CHAC2, CHFR, CHMP6, CHPF, CHRAC1, CHRNA5, CHST5, CHST6, CHTF18, CIB2, CITED2, CLDN1, CLEC2D, CLGN, CLN6,
CLTB, CNN2, CNNM2, CNST, COCH, COL4A1, COL4A2, COL9A2, COMT, CPLANE2, CPSF4, CRB3, CRELD2, CRYBG2, CSGALNACT2, CSPG5, CYP1A2, D2HGDH, DAD1, DAZAP1, DCK, DCLRE1B, DCP1B, DCPS, DDA1,
DDIAS, DGCR6, DGCR6L, DHFR, DHFR2, DHODH, DHRS13, DHRS2, DHX33, DIAPH3, DLG2, DMWD, DNA2, DNAJC5, DOLPP1, DPP7, DPY19L3, DPYSL3, DR1, DRAP1, DSCC1, DTL, DTX3, DUSP1, DUSP7,
DUSP8, DUT, DVL1, DVL1P1, E2F2, ECI1, ECT2, EDN1, EFNA5, EFNB2, EFR3B, EGFR, EGR1, EHD1, EIF4EBP1, EIF4H, ELK3, ELL, ELMOD3, ELOVL3, EMP2, ENOPH1, ENTPD6, ENTREP1, EOGT,
EPB41, EPB41L2, EPHA2, EPHX4, ESCO2, ESPL1, EVI5L, EXO1, EXOSC4, EXOSC6, EXT1, EXTL2, FA2H, FAAP24, FAH, FAM161B, FAM174C, FAM222A, FAM241A, FAM89A, FANCG, FBXL14, FBXL18, FBXL19, FBXL7,
FBXO2, FBXO31, FBXO4, FBXO5, FDXR, FGD3, FIGNL1, FKBP5, FLVCR2, FOXE3, FOXRED2, FSCN1, FTH1, FUOM, FUZ, FXN, FZD2, FZD5, GAK, GALNT18, GAS2L1, GCAT, GCHFR, GCNT1, GDF15,
GID4, GINS2, GINS3, GINS4, GIPC1, GJA5, GLMP, GLRX5, GNAZ, GPC4, GPR137B, GPR160, GPR39, GPR87, GPRIN1, GPT2, GSKIP, GTPBP1, GTSE1, GULP1, HACD1, HCST, HDAC7, HEG1, HES2,
HINT3, HMGB1, HMGB2, HMGN1, HOMER3, HOXA1, HOXB13, HTRA1, ICAM1, IDH2, IGFBP7, IKBKG, IL1RAP, IMPDH1, INPP5B, INSIG1, INTS10, INTS14, IRS1, ITGA6, IVL, JOSD2, JPH1, JUN, JUND,
KCTD5, KCTD7, KHDC1, KHDC1L, KIAA1549, KIF18B, KIF24, KIFC3, KISS1, KLHL21, KMT5A, KREMEN1, KRT13, KRT4, KRT80, L1CAM, LAMP5, LASP1, LGMN, LHFPL6, LIG1, LIMK1, LIMS2, LIN54, LIPH,
LMCD1, LMNB2, LOXL1, LOXL2, LRATD1, LRATD2, LRFN3, LRMDA, LRRC20, LRRC46, LRRC8C, LRRCC1, LYPLA1, LYSMD1, MAB21L4, MAD1L1, MAD2L1, MAD2L2, MAFF, MAL2, MAP2, MAP2K2, MAP2K4, MAP4, MAP4K2,
MAP7D2, MAPK3, MAPK4, MAPRE3, MARK2, MBD3, MCAT, MCM2, MCM4, MCM5, MCM7, MECOM, MED10, MED22, MED26, MED30, METTL22, METTL9, MFHAS1, MICAL3, MICOS10-NBL1, MID1, MIEF1, MIS18A, MKNK2,
MLLT6, MMP15, MMP28, MNS1, MOGS, MPP2, MRPL41, MRPL49, MRPL58, MS4A15, MSANTD3, MSI2, MSL3, MT1X, MT2A, MTCH1, MTHFSD, MTMR14, MYBL1, MYBL2, MYG1, MYL4, MZT1, NAA60, NAT10,
NAV2, NBL1, NCAPD2, NCAPG, NDST1, NDUFS5, NECAP2, NEIL3, NEK5, NELFB, NET1, NEURL1, NIBAN2, NKX2-1, NMB, NMU, NR1D1, NR2F6, NR4A1, NR6A1, NRBP1, NRG1, NRM, NTHL1, NTN1,
NUBP2, NUP85, NXN, OARD1, OCRL, OGFRL1, OIP5, OLFM2, OLFML1, OR2W3, ORAI3, ORC1, OSGEPL1, OSMR, OXTR, PAK4, PC, PCK2, PCLAF, PCNA, PDGFRL, PDLIM2, PDZD4, PGAP2, PHF19,
PHLDA3, PHTF2, PIAS4, PIGO, PIGS, PIGX, PIN1, PINK1, PKIA, PKMYT1, PLD6, PLEK2, PLK4, PLXNA1, PMM1, PMVK, POLD1, POPDC3, PORCN, PPDPF, PPM1G, PPP1CA, PPP1R11, PPP1R14A, PPP1R14B,
PPP1R1C, PPP1R3B, PPP1R9B, PREP, PRMT7, PRPF31, PSAPL1, PSMC3IP, PTBP2, PTTG1, PTTG2, PTTG3P, QSOX2, RAB11FIP5, RAB15, RAB3B, RAB5C, RABEP1, RAC3, RAD18, RAD51, RAD9A, RAPGEF1, RASSF1, RBBP8,
RBM4B, RCCD1, RCL1, RDH13, RECQL4, RELL1, RELT, RFC3, RFC4, RFNG, RFX2, RGCC, RGP1, RGS20, RHBDD2, RHOB, RHOBTB2, RHOF, RNASE4, RNASEH2A, RNF139, RPA1, RPP21, RPRD1B, RPS6KA4,
RPUSD1, RPUSD2, RRAS, RRBP1, RTEL1, RTN4R, SACK1G, SARAF, SART1, SDC1, SDC2, SDF2L1, SEMA3B, SEMA5A, SEMA7A, SFT2D3, SGCB, SGF29, SGO1, SH3BGR, SHCBP1, SHMT1, SHMT2, SIK1, SIN3B,
SIRT3, SKA1, SKI, SLC12A9, SLC16A5, SLC19A1, SLC1A1, SLC20A1, SLC25A10, SLC29A1, SLC29A3, SLC30A9, SLC35A2, SLC35D2, SLC36A4, SLC37A4, SLC38A4, SLC39A14, SLC45A4, SLC5A6, SLC66A1, SLC66A2, SLC6A13, SLC75A1, SLC7A5,
SLC9A2, SLC9D1, SMARCD1, SMC1A, SMIM29, SMPD1, SMPD4, SMTN, SMURF2, SNAI1, SNX10, SOCS2, SORBS3, SPARC, SPC24, SPOP, SPRR1B, SPRYD3, SRD5A1, SRSF12, SSBP4, STARD3, STIMATE, STRADB, STX2,
STXBP6, STYK1, SUN2, SUZ12, SVIP, SYCE2, SYK, TATDN2, TBC1D10B, TBC1D17, TBC1D2, TBC1D2B, TBCEL, TCF19, TCF7, TECPR1, TEDC2, TEF, TELO2, TEPSIN, TGFB2, TGOLN2, THAP3, THAP7, THBS1,
THOC6, THRA, THSD4, TICRR, TIGD2, TIMP3, TINAGL1, TIPE1, TK1, TLE2, TLE5, TLNRD1, TM2D1, TMCC1, TMED2, TMEM134, TMEM143, TMEM182, TMEM201, TMEM43, TMEM45A, TMEM80, TMOD3, TMPRSS13, TMSB10,
TMTC4, TOGARAM2, TOMM20, TONSL, TOP2A, TOR2A, TPM1, TPRG1L, TPRN, TRAIP, TRAPPC12, TRIB3, TRIM29, TRIP13, TRO, TSEN15, TSPAN13, TSPAN6, TTC7A, TTYH1, TUBB2A, TWF2, UBAP1, UBASH3B, UBE2C,
UBE2S, UBL4A, UBTD1, UHRF1, ULBP1, ULBP2, ULBP3, UPP1, UQCC3, USE1, USP20, USP22, VAV2, VCF1, VKORC1, VOPP1, VPS4A, VSIR, WDR18, WDR62, WDR76, WNT7A, WWOX, XRCC3, XYLT2,
YIF1A, YJU2, ZBTB17, ZDHHC12, ZDHHC23, ZFP91, ZNF205, ZNF213, ZNF358, ZNF414, ZNF444, ZNF488, ZNF668, ZNF672, ZNF696, ZNF697, ZNF784, ZNF787, ZNRF1, ZNRF2

Gene set: PMC4640868-pone.0142061.s001.xlsx-Table E-Table E Genes Substantially Altered 25 Down Or Upregulated Following NKX2-1 Knockdown
Study: PMC4640868
